Organism: Homo sapiens
Source: Enrichr library GO Biological Process 2026
Set type: genes annotated to a Gene Ontology biological process
Resource: http://www.geneontology.org/

Genes (34):
- CD33 (CD33 molecule)
- FCAR (Fc alpha receptor)
- GP6 (glycoprotein VI platelet)
- HLA-G (major histocompatibility complex, class I, G)
- KIR2DL1 (killer cell immunoglobulin like receptor, two Ig domains and long cytoplasmic tail 1)
- KIR2DL2 (killer cell immunoglobulin like receptor, two Ig domains and long cytoplasmic tail 2)
- KIR2DL3 (killer cell immunoglobulin like receptor, two Ig domains and long cytoplasmic tail 3)
- KIR2DL4 (killer cell immunoglobulin like receptor, two Ig domains and long cytoplasmic tail 4)
- KIR2DL5A (killer cell immunoglobulin like receptor, two Ig domains and long cytoplasmic tail 5A)
- KIR2DL5B (killer cell immunoglobulin like receptor, two Ig domains and long cytoplasmic tail 5B)
- KIR2DS1 (killer cell immunoglobulin like receptor, two Ig domains and short cytoplasmic tail 1)
- KIR2DS2 (killer cell immunoglobulin like receptor, two Ig domains and short cytoplasmic tail 2)
- KIR2DS3 (killer cell immunoglobulin like receptor, two Ig domains and short cytoplasmic tail 3)
- KIR2DS4 (killer cell immunoglobulin like receptor, two Ig domains and short cytoplasmic tail 4 (gene/pseudogene))
- KIR2DS5 (killer cell immunoglobulin like receptor, two Ig domains and short cytoplasmic tail 5)
- KIR3DL1 (killer cell immunoglobulin like receptor, three Ig domains and long cytoplasmic tail 1)
- KIR3DL2 (killer cell immunoglobulin like receptor, three Ig domains and long cytoplasmic tail 2)
- KIR3DL3 (killer cell immunoglobulin like receptor, three Ig domains and long cytoplasmic tail 3)
- KIR3DS1 (killer cell immunoglobulin like receptor, three Ig domains and short cytoplasmic tail 1)
- LAIR1 (leukocyte associated immunoglobulin like receptor 1)
- LAIR2 (leukocyte associated immunoglobulin like receptor 2)
- LILRA1 (leukocyte immunoglobulin like receptor A1)
- LILRA2 (leukocyte immunoglobulin like receptor A2)
- LILRA3 (leukocyte immunoglobulin like receptor A3)
- LILRA4 (leukocyte immunoglobulin like receptor A4)
- LILRA5 (leukocyte immunoglobulin like receptor A5)
- LILRA6 (leukocyte immunoglobulin like receptor A6)
- LILRB1 (leukocyte immunoglobulin like receptor B1)
- LILRB2 (leukocyte immunoglobulin like receptor B2)
- LILRB3 (leukocyte immunoglobulin like receptor B3)
- LILRB4 (leukocyte immunoglobulin like receptor B4)
- LILRB5 (leukocyte immunoglobulin like receptor B5)
- LOC128966728 (putative killer cell immunoglobulin-like receptor like protein KIR3DP1)
- NCR1 (natural cytotoxicity triggering receptor 1)

Set: Immune Response-Inhibiting Signal Transduction (GO:0002765)
